Organism: Homo sapiens
Source: Rat Genome Database disease ontology annotations
Evidence codes: EXP inferred from experiment; IAGP association of genotype and phenotype

Genes annotated directly (1):
- PRPS1 (phosphoribosyl pyrophosphate synthetase 1): EXP from CTD; IAGP from ClinVar; IAGP from OMIM; 4 more

Disease: Charcot-Marie-Tooth disease X-linked recessive 5
A Charcot-Marie-Tooth disease X-linked that has material basis in loss-of-function mutation in the PRPS1 gene on chromosome Xq22.
Identifier: DOID:0110210
Synonyms: CMT5X; CMTX5; Familial opticoacoustic nerve degeneration and polyneuropathy; Optic atrophy, hearing loss, and peripheral neuropathy, autosomal recessive; Optic atrophy, neural deafness, and distal neurogenic amyotrophy; Optic atrophy, polyneuropathy, and deafness
Parent terms: is a Charcot-Marie-Tooth disease type X; is a cortical deafness; is a X-linked recessive disease; is a Hereditary Optic Atrophies; is a atrophic muscular disease
